Organism: Mus musculus (genes given as human orthologs)
Source: Harmonizome dataset BioGPS Mouse Cell Type and Tissue Gene Expression Profiles
Set type: cell type or tissue
Association: gene-cell type or tissue associations by differential expression of gene across cell types and tissues
Measurement: gene expression by microarray

High expression (1639):
SLC36A4, ART1, PLA2G2D, ALG6, RIBC2, CTRB1, TMEM185B, GDPD2, CPA1, HK1, MAGEA7P, CRHR2, DRD5, ATP6V1E1, HUS1B, NKX1-2, LCN8, DENND4A, OR9Q2, TBPL2, MTRFR, COCH, TRPM2, SQLE, OR2H2,
NFXL1, COL12A1, ALG11, LETM1, IL17C, GALNT5, RUMY1, GUCY2EP, LYPLA1, TREML4, KIF24, LCN10, C19orf25, OR10A6, DEGS2, WNT3A, MAGEA4, ZCCHC8, OR11H4, ADGRE4P, OR4N2, ACOT8, POMP, ZSWIM4, SCRT2,
OSCP1, CCR3, CELA2A, PCDH11X, GPR135, CLEC6A, SPATA22, SPIC, SYNGAP1, OTOA, OTOS, MATN1, RPL35A, CORO7, DVL3, SUGCT, AK9, C6orf120, SLC26A5, TXN, IFNLR1, PEX12, UGT1A10, OVCH2, FREM3,
SEMA5B, TXNDC11, DCP1B, TFCP2, CYSLTR2, TRPM7, OR4D2, RYR2, GRPR, GATAD1, AGMO, HOXB1, CLCA1, UAP1L1, OR56A5, SRPRA, SERPINB13, KLHL15, NAAA, H2BW2, KCNH5, DNAAF9, SLC40A1, AVPR1B, ELP4,
ZNF442, MAFA, CEP97, BNIPL, KCNS3, HPSE, APBB1IP, ECE2, OR5C1, EVA1C, RPS28, NKIRAS1, OR5K1, TMPRSS11B, COMT, SERPINB6, MMAA, SPINT4, STEEP1, PTPRC, ARID5A, LINS1, OTOR, RAB24, CLEC4C,
HRH4, ZBTB37, HEMK2, OR10X1, OR8D2, VCAM1, PLCXD3, CEACAM16, GPR63, BCL6B, ITGB3BP, GAS2, ZBTB4, ADGRL3, CWF19L2, KIF7, DYNC2I1, OR7D4, HDGFL3, RNF32, SLC27A6, IL17A, TSLIG1, UHMK1, IQCC,
PCDHB13, PRSS2, AMY2B, SNRPN, LSM5, LYRM2, KMT2E, GPR21, CXXC1, CREBRF, KAT6A, PCDHB6, ST6GALNAC3, MAP3K2, JMJD1C, PHIP, FLT3, CEPT1, HPS3, ZNF567, RRP8, C5orf63, CP, RAB23, ASIC5,
CEP135, ELMO1, SNRNP48, GIPR, GDPGP1, KLRA1P, MICB, IQCJ, CD226, DPY19L4, SYS1, MIA2, DDX6, CRPPA, TXNDC16, TTC5, SNX29, SEBOX, CNNM3, DCAF12L2, SENP6, DCDC2C, OR4A16, ZFC3H1, LRRC49,
ARID4A, ZNF175, KLRG1, BLOC1S1, RNASE1, ZNF800, NAT1, ZNF23, ZC3H10, RNASE9, MTUS2, PLA2G3, MEI4, BLOC1S3, CEL, OR9A2, RPL31, OR3A2, DNAJC2, SLC35E2B, CPB1, REG1A, PFDN5, CCR8, GLE1,
BCL2L12, SIKE1, CNGB3, LRIF1, CDH18, MIPOL1, TM4SF1, LRRN4CL, MTERF4, MAGEA2, PLA2G4B, ZNF397, TRAF3IP2, UQCRB, TCP11L1, SLIRP, AGBL3, YIF1A, ZFYVE16, PNLIP, LY6G5C, OR6C65, NCAM2, EIF4E1B, PRPF38B,
PDZD11, NLRP1, PTCH2, MZB1, DLEC1, OPN1MW, REG1B, SERPINB3, GPR157, TCAP, OSGEPL1, FCRL1, ABCB5, HLA-DOA, SERPINI2, TOM1L2, AQP12A, TTC16, UBE2J2, CAPZA3, VWA1, IL40, CUZD1, HPSE2, P2RY13,
POU2AF1, OSM, CD5L, MFSD11, OR5D18, PRM2, TLL2, S100Z, PRSS3, GP2, PLAU, RFX8, ASAP3, ARHGAP25, INSC, UBE2D4, KCNC3, C4orf51, SYCN, SLC27A5, ERP27, FGF11, URGCP, IFNK, AMDHD1,
SPEM2, C5orf47, OFCC1, OR9K2, MADCAM1, CCR10, GEN1, REM1, TBC1D5, MGMT, FERD3L, KLHL28, CR2, CELA1, TSSK2, EDDM3B, FSCN3, FSCN2, TRMO, INS, SARS1, ARHGAP33, KCNJ1, OPRD1, SLC25A40,
BLK, BHLHE23, CELA3A, DNASE1L3, LRRTM3, CTRL, CTRC, IMMT, NYAP2, LY86, HNF4G, MOSPD3, OR5H2, SLC35D2, IFT27, PRRG1, RPS6KC1, TMEM18, OR1N1, IAPP, GDF2, TEDDM1, CXCL13, PNLIPRP1, PNLIPRP2,
MNAT1, SLCO2B1, MRPL15, TNFRSF10B, MS4A1, ODAPH, ADAM7, BUD13, LBX1, DNAJC28, MAP3K21, MRTFB, PES1, OR11G2, MMP28, CRYGS, DNAAF4, OR2Y1, KLRB1, CDCA8, ZNF658, OR13C8, JRKL, C2orf76, SAA4,
HYAL3, CLEC4F, MTARC2, UBASH3A, INSM2, NKAIN3, CENPK, SOX14, OR6C1, HINFP, HGF, IMMP1L, CSMD2, AGBL2, POLR2K, RPS2, CYTH2, PPP2R3C, BABAM1, VWA3B, CDKN2AIP, GPR161, ORC4, RABGGTA, TAF1,
EXOC2, PRDM11, OLIG3, CCR4, MBD3L1, NPY4R, TEX38, SPAG7, TGIF2LX, TMEM217, SYT15, OR5M11, GCSH, CCL28, IL23R, DMC1, TMEM116, UBE2W, SIGLEC8, SMC1B, CACNG8, STRA8, VN1R1, FTHL17, PTGER2,
COX16, AIM2, SUPT7L, AEN, HDAC9, MMEL1, ACTL10, EIF3K, RNF148, CASKIN2, DKC1, TMA16, SLC25A46, FBXO48, HADHA, TADA3, PTX4, WNT8B, AGBL4, TBX22, EDEM2, EFCAB9, ULK3, ANKRD52, ITGB1BP1,
SMCO1, LATS1, CRTC2, IFNA4, DDI1, NNT, ASIP, MCM9, TEX9, OR14C36, H4C2, IL5RA, LOXL4, AGL, ZBTB46, POLA2, CLDND2, EIF3I, TMEM160, NT5C1A, SYNJ2, MTIF2, ZFPL1, RIPPLY3, OR10G4,
PROK1, OR5P2, ASB18, HRK, ZNF559-ZNF177, H4C16, SLC26A2, ZNF726, CLEC4A, GLIPR1L2, CTPS2, C17orf100, ARL6IP4, OR5AP2, CRYBB2, TMPRSS9, TSPO2, DOHH, CCDC171, CARS2, MAP3K9, LYZL4, KRT76, ACKR3, NDRG3,
BRD9, BDKRB1, CDKN2C, ZNF395, COA4, SERAC1, ADGRF1, NCR1, C16orf78, OR4C46, EIF2S1, SLC22A13, DXO, FAF2, B4GALT3, ZNF565, OR4K2, METTL14, AMBN, PABIR1, FBXO3, MYNN, MAP2K7, CLCN1, ZNF846,
GDF6, RETSAT, PAF1, GPR37, IFNG, OR51B4, ZNF786, COQ4, PCED1A, TTLL3, LPAR4, INTS8, TMEM135, TERB1, DACH2, MDGA2, TSLIG3B, GINS3, KLHDC8A, BIRC6, PI15, LRAT, BTLA, OXGR1, TRIP4,
OR4C45, DPY19L2, DIO3, ABCC12, TAL2, QRSL1, TTC12, TBL2, ZNF536, DNAH5, FHAD1, ZNF8, ARID2, KLHL22, ATG4C, DNAL1, NALCN, TMCO1, PTPN18, SPATA9, SAP130, NT5C3B, KEAP1, ACSS2, UBXN2B,
ZPLD1, TEX22, TMEM128, TSPAN3, ZMAT2, TEX10, CRYGB, SLC39A2, IFNA5, DENND5B, MYBL1, EPCIP, ROS1, UIMC1, HCRTR2, MIER3, H3-3A, GPRIN2, CHRM5, PGBD1, OR51I1, ENAM, SCFD2, GNG10, HMX3,
GPR61, SERPINI1, AGRP, HTR1B, DNAH7, SYDE2, RLIG1, MGA, GLOD4, NPFFR1, BPI, SFI1, SLC38A11, STON1, OR52L1, KIAA1549, FATE1, MICU3, KLK4, SAYSD1, SLC24A1, KLF8, TIGD4, RANGAP1, C1D,
CEP15, LRRC58, GRM8, MRGPRX2, TMEM229B, WNT16, OR1J1, MMS22L, NTSR1, CENPO, HOXC9, RPL37, RPP30, FUCA1, C12orf57, KIR3DL2, SLFN14, KIF13B, CATSPER1, EXOC3L1, SPRR2B, NARF, LYZL1, POLD4, SLTM,
OR6C68, MAGEA5P, OXTR, GABRA6, RCVRN, RBMY1A1, SRSF11, PRMT2IP, ACTRT2, TMEM42, MPV17L, MRPL52, OSBPL9, MRPL43, PTPRCAP, HOXC5, PFN3, DSEL, CD79B, FTCD, ADAMTS13, CHRNA10, HMOX1, ERVFRD-1, NME7,
TRPM8, ACSL5, ETFBKMT, MMP20, SLC35G6, DNAJB12, NKX6-1, DMRTC2, HERC5, CCDC60, CRB1, JAK1, PHKG2, CZIB, CLTA, GCM1, CA8, OR3A1, CEBPZ, CCL24, TRIM67, OR10G3, TSIX, ACSS3, PPP1R11,
PELI3, PPP5C, SPZ1, MED29, CD38, ZSCAN30, B3GALT2, OR52K2, RBM41, SOWAHD, OAS1, LOC100505767, RWDD3, FGF9, FOXO4, STARD6, ZFP62, EYA1, TMPRSS11F, SLC5A3, ZNF597, UBL4B, MTFR1L, MTF1, H1-4,
ASCL1, MED11, TCEA1, RXRB, LOC100130301, PDE6C, PGAP1, KRT28, PPEF2, RTL3, CEACAM18, PTRH2, PRDM8, ASXL3, TMEM102, CCDC83, CFHR1, TNFRSF13C, ATP23, OR5B17, KRABD3, TANK, DIPK2B, OR5B12, AMH,
PPP1R3E, TMEM70, CCDC63, ANGPTL2, KCNF1, OR13F1, PALM2AKAP2, REPIN1, LIPN, PHF12, PLD5, LHX5, XCL1, IDO2, SH2D7, CIB3, ADRA1B, ZNF410, GCNT3, MARCO, HLA-DMB, SPTA1, CLEC1B, OR7A5, GTF2H3,
VAV2, NCKAP5L, SLC4A1, HLA-DOB, C19orf44, CD244, TMED6, RPL5, F11, ANKRD61, CXCR5, SV2C, OR10J1, ERICH2, HVCN1, DPEP3, BTNL10P, ALAS2, KEL, STAB2, CLPS, UGT3A1, PRSS56, HEMGN, WDFY4,
R3HCC1L, RHAG, CD86, AHSP, PLA2G1B, FOXB2, NLRP5, NLRP6, IGFN1, RNASE6, ABCA6, CHRNB3, TMC1, CRYGA, MSI1, USP50, TRPV3, CIITA, PAX1, PAX9, EPB42, SLC25A47, TRPC2, PDIA2, TRIM10,
CD19, OR2Z1, SKIDA1, LTC4S, SLC22A12, CD300E, REG3A, RS1, ACMSD, CCR6, FCER2, CD79A, TSPYL3, ZCCHC13, GZMA, C1QTNF1, ZNF705A, FCMR, TFF2, MIPEP, OR6F1, LOC101929469, DLEU2, PBDC1, TLR5,
TMEM26, PTGDR2, SERPINA7, FGF2, ACTR10, CLVS2, GDF5, GRK1, CRIP3, WNT11, CYP4F2, SNRPB2, GSX2, SNTG1, OR52R1, OR6B1, PPT1, SFTPB, LRCOL1, ABCC10, C10orf90, EBAG9, HGS, ZC3HAV1L, GRIK4,
GRIFIN, TMEM202, PABPC5, CRISP2, GALNT17, CEP112, OR10A2, SNX31, YIPF2, CLEC2D, SLC25A31, ZPBP2, GPR143, GP9, MATCAP1, SPMIP4, BRAF, CARF, PROX2, STAMBPL1, OR5D14, CPA5, TLNRD1, RNF151, LSMEM1,
ARV1, NXNL1, GGNBP1, FOXP3, TERB2, GJA10, OR2T1, GPR150, SIRAL1, UTP14C, MTARC1, RBM6, GASK1A, ULK4, ZKSCAN8, A3GALT2, JADE3, HTR2A, CABP2, ZNF605, OPN4, HIPK4, FRAS1, CYP27B1, ZNF235,
LAG3, RPS6KB1, CCDC175, OAZ3, GREM1, NDUFAF4, HIGD1C, EIF2AK1, NOL12, STPG2, UNKL, HAVCR1, PRKN, CIBAR1, SDK2, GBP4, NOXRED1, LYG1, ARMC2, ZC3H12A, VTCN1, RAB42, MLLT1, TSPAN33, ZNF287,
TMEM163, HORMAD1, HYKK, MRPL1, CNN1, MEF2A, NPY6RP, MCFD2, ZSWIM9, CBY3, FGF8, ZNF676, ANKRD42, DEMA1, RDH5, TMEM232, NEUROG2, TMEM186, CSPP1, C10orf120, RNF181, PRR16, ARL9, TTC29, SYTL5,
WDR5B, MACF1, ARPC5L, AGTPBP1, TMEM175, FBXO42, ZNF24, TRIM63, HSD17B11, FAR2, SLC25A37, ATXN7L3, CARD14, AP3S2, NIPAL2, EFCAB11, TANGO6, CDH9, PQBP1, SLC25A34, JRK, FBXL18, WDR27, DNM2, FKBP6,
POLR3GL, PLG, IMPG2, OIP5, RABGAP1, IFNA6, TECTB, MFGE8, SDS, BHLHE41, B3GLCT, ABRACL, PPP3CC, CRH, POU4F2, IQCH, NEK6, ARL6IP6, POU2F3, ADAM3A, SPDYA, OR10A4, MAP3K13, LURAP1, RASGRF2,
LONRF3, TMEM44, CCDC7, CETN1, TRAPPC12, MBD6, AIRIM, EPO, SNF8, CRYBA1, LMNTD2, TMEM144, AKAP3, TAS2R14, CTU1, LIAS, GALNTL5, CYB5R5, SLC5A2, ELP1, ADAM32, IGBP1, MGME1, WDR75, SSB,
MYO3B, GPR20, C20orf141, FRMPD2, LRRC71, FBXO24, CCER1, SKAP1, INPP4A, OPN1SW, UBE2L6, PCDHB7, SCCPDH, GKN1, NARS2, HLA-DRB5, RNF150, MBTD1, SYNE4, PLCD4, LRRIQ1, VPS18, DARS2, XKRX, COL28A1,
RNF157, MEAF6, SIRPB1, CDK3, RPL10A, OR9I1, USP26, NYAP1, TNP1, LOC285423, BORCS7, PHF2, ST14, AXDND1, OR2B2, TEX26, DGKD, MPG, HPS6, ITGBL1, GINS2, DDX55, LRP2BP, DNASE2B, RGS19,
PHKA2, CSMD1, YIPF1, KCNJ11, PBX4, ZKSCAN3, SIM1, OR8J3, SLCO1B3, TAAR8, AMELX, XK, CLCA3P, TMEM225, IRF2BPL, KIF28P, C9orf43, ADGRG5, UBAP2L, APEX2, CCNC, TTC9C, GTF3C3, YBEY, SHC2,
GLRA3, CYB561A3, NOP56, PCNT, OR10G7, ZNF641, PRSS22, FREY1, URAD, OR5K3, SLC17A3, NCOR1, ADAM20, SETD2, TUBE1, SHPRH, GLT6D1, PFDN6, OR2AG1, PTPDC1, MMP21, RNF4, RING1, MPEG1, CBLL1,
SNTG2, GTF2F2, CXCL9, GABRG1, CIMAP1A, IPO7, SLIT1, TRIR, LRRC38, TBC1D32, GZMH, DYNLT2, CRNN, HSPB9, ELAVL1, TCHHL1, WDR83, ZIC2, ADAM6, SLF1, ZBTB14, PKD2L2, IFRD1, SNAPC5, DKK4,
OR1S1, QRFP, CABP4, POU5F2, ZFX, SPATA4, ADARB2, ACAD8, CASP12, HTR1F, BCL2A1, ZNF428, OR13D1, CATSPER3, APC, AMY2A, SPOPL, TIPE1, ANKRD34C, CCNB3, TTYH2, KREMEN2, RNF133, CYLC1, PPM1D,
AIP, ELK4, ATP1B4, SLC2A13, OR1Q1, SLC10A2, PLAG1, WHR1, ZFAT, MRPS14, BOLA1, CFP, VWA7, NLGN3, ARRDC5, SSUH2, KLRC2, COMMD5, CNTN3, OCM, MRPL32, NSMAF, RAP1A, GRIK3, C16orf90,
BICRA, OR4D11, PLXNA4, LILRB3, VTA1, LAMP3, CIMIP1, CHST9, GXYLT1, TMPRSS15, ANKDD1B, HTR1D, CEP89, PDHA2, NIPBL, DNAJB7, VGLL1, CCDC78, NDUFB2, ZNF354B, USP9Y, DMRTA1, UBR3, GPR151, MROH1,
KCNJ2, LGSN, LMO2, MYO3A, PAG1, NPAS3, MX2, TAF10, JMJD4, SPINDOC, FANCL, ZMYM5, QRFPR, ADAMTS17, FCHO1, SNORC, GPR83, MS4A5, CLDN14, AMBP, UNC80, ORMDL1, NLRP3, UCP2, ORMDL2,
LIPH, COL13A1, DEDD2, ASCC2, PCDHB5, HPX, OR52E4, STX1B, ZNF558, ZC3H11D, TENT2, BTNL9, GPR35, APOH, SLC25A2, PLAC8L1, CIRSR, PTCHD4, CCKAR, FOLH1, TCEANC2, TMEM91, SPMIP8, PSMF1, AGBL1,
MAMSTR, SMUG1, TRIM55, NKAPL, GBE1, GABRE, PPIL2, NPAS4, PIGV, B3GALT6, NKD1, GALK2, TOMM34, PRR5L, PLCL2, PSMC5, SNX7, CALR3, TCF20, LRRTM4, NECTIN4, UBOX5, FAM135A, CIMAP1C, MYO7B,
SERPINA10, MCM8, CD207, CCDC159, HERC1, ATG3, TSR3, ITLN1, IL11, TCF23, MPP4, PIP5KL1, DUS3L, UBE2S, FBXL4, KLHL34, GLYCTK, PPIH, TCEANC, CDKL3, C1QB, TTL, CATSPERT, PDIA4, COX15,
CD33, GARIN2, STPG1, TRIM52, FAM47A, TRIB1, MAGEA10, USP37, LVRN, LPCAT2, FABP6, SLC9C1, ITGAX, ALPP, AIF1, PAH, LHX8, CHST15, CCL19, SLX4IP, CD53, ERMAP, KLF1, CYP1A1, IGFBP1,
HBE1, EBF1, MRPS21, WNT2B, PXT1, FGF17, TMEM210, RANBP17, GYS2, B3GNT5, GNRHR, S100A8, KYNU, A1BG, ERN2, TRIM15, PPBP, IRF8, TIMD4, PRSS30P, SPIB, ZG16, ST6GALNAC4, PCYOX1L, ARL14,
PRAM1, LEFTY2, SLC2A9, FBXW12, PDE1C, CREB3L3, CBY2, LCN6, TAFA1, TMEM239, ABHD12B, EDARADD, CDX4, STKLD1, BAAT, KRTAP5-5, GOLT1A, NUFIP1, DUOXA2, CD300LF, LENG1, PLSCR2, JCHAIN, CER1, GEMIN7,
FMO4, PRM1, SLC11A1, PPP2R3A, BATF3, OR13G1, COLEC10, S100A9, C1QL1, NDST4, TLR7, PPAT, FNDC11, AASDH, HLCS, WNT1, COX8C, DNAH2, MTM1, IGDCC3, NFX1, PBLD, IRX6, PHF14, OR9G1,
EID3, DPF1, LRRD1, NSUN6, BHMT, EFCAB5, CRYBB1, MYL12A, CTLA4, MESP1, SLC9A7, DPY19L3, NKAIN4, RALGAPA2, TAAR9, LHX1, FBXO34, BCO1, SLC1A2, RGS13, BATF2, ZFYVE1, ANKRD26, GATD3, IER2,
LUC7L2, PRCC, SERPINB4, CEBPD, IL2, IRAK1BP1, LOC101928991, ENGASE, RASAL2, TMEM236, DEFB119, PHYKPL, NKX1-1, HTR1A, CDC42EP2, ZNF483, UCN2, NEK10, SF3B6, SPATA19, PIGM, ZNF324, PKIB, THAP1, IGFBPL1,
PDZD2, DR1, CATSPERB, LMO7, UBQLN4, TCEAL9, TM4SF20, HSD17B13, MAP3K8, OR5B21, LRFN1, SESN2, PJVK, MCEMP1, SLC25A32, ESCO2, GGH, TMEM167A, IRAK2, MDFI, ABCF3, MAPK8, ATP5MK, OR52B6, OR2A14,
RALGPS2, SULT6B1, SNTA1, NBEAL2, ZFP36L1, CLN3, OR6C74, KDM4B, CWF19L1, CCL21, UBE2Q1, TYR, TNFSF4, DIPK1A, CLEC1A, ZBTB32, GUCY1B2, GPR180, SYK, C1QC, ZNF253, PCDH19, UTP23, APOA5, CFAP96,
GK5, PNOC, LOC730159, ZNF566, FAM13B, HDDC3, PRSS37, IRS1, OR4D5, CHD9, SNRNP35, FGL1, MMP8, TMCO2, KCTD8, INPP5E, MOSPD1, ROGDI, RIT2, TGM6, PKD1L3, TBCC, ZFP36L2, TGFB1I1, BRIP1,
OR8H1, ECHDC1, DECR2, PNRC2, GPR174, F7, ANKK1, MAGEE2, BPGM, ZRSR2, YIPF3, RAB43, KLHL24, GSG1, MGAT1, CTSS, CUL4A, OR10A3, PYM1, PCGF5, YJU2, NOP16, NPSR1, F12, CTBS,
THYN1, MEGF6, TMEM190, OR52A5, TYROBP, IKZF3, CERS4, VPS4B, GNGT1, OR10K2, NFASC, TIPRL, CTIF, ADPRH, ECM2, ZBTB6, ST6GALNAC2, TNIP1, GP5, ZBTB1, EIF4EBP1, RPP14, PTPN20, MMP10, MYLK3,
NAPSA, CHIC1, PLVAP, COP1, SPMIP5, CHRNA3, KDM4D, MAP3K1, PLCL1, FIBP, DNAAF6, PRIMPOL, TMEM94, POU4F1

Gene set: spleen
A highly vascular ductless organ that is located in the left abdominal region near the stomach or intestine of most vertebrates and is concerned with final destruction of red blood cells, filtration and storage of blood, and production of lymphocytes. (BRENDA Tissue and Enzyme Source Ontology, BTO_0001281)
